Organism: Homo sapiens
Source: Harmonizome dataset TISSUES Curated Tissue Protein Expression Evidence Scores (part 1 of 2)
Set type: tissue
Association: protein-tissue associations by integrating evidence from manual literature curation
Measurement: association by literature curation

Genes (4565):
GNAQ CCL17 SYCE2 SRGAP3 KCNA2 MAST2 MRPS18B CCNK ITGAL PCM1 NFKBIE SPHK1 NDRG3 COX6C AGO3 MAPRE1 FPR2 CD28 ZBP1 NCKIPSD TRMT112 RAB4B IFT38 ZAP70 PDZD7
IL37 PSMA3 SPOUT1 U2AF1 RAB3GAP1 OSER1 GIMAP5 EIF3K IGKV5-2 TBXA2R MZT2B NOC3L TIMM17B BTBD2 HDAC2 CCL11 TOB2 HMGCS1 BRAT1 C2CD3 TSC22D4 TP53BP2 P2RX4 AP4S1 STAMBPL1
CD59 NCF2 RAI1 YWHAE KDM3B SUSD1 SAP30L PIGY ADGRF5 YWHAH SUGP2 PFKL MTFP1 ELK4 PGK1 SUB1 BPTF YARS1 EPS15L1 DEDD SERPINA6 SEPSECS MAP2K3 SART1 GMFG
TRIM21 CCNL2 E4F1 PPP1R12A SNX5 GLRX5 RAP1B RBM22 OXSR1 SCAF11 CKAP5 MELK RETREG2 HYPK CD4 PRMT5 FCN2 CDC40 EVL PREP GTF2H4 GUCA2B FERMT2 E2F5 NKG7
MSANTD4 CD1C LRBA PPIG HNRNPC ANKLE2 TRAF3IP3 CLPX CGN PRKACB SF3A3 DIDO1 EML4 CHD1 YWHAB INIP BRAF CORO1A YWHAG NUP50 STAM RAB11A OSTF1 SPEN LARP1
ZFPM1 HDAC7 MICAL3 GRN MAP3K10 DEFB106B TFDP1 RICTOR PCBP1 AFDN UGT2B10 HINT1 MORC3 PRDX6 FOLR3 RSAD1 MYOC TRAFD1 PLAGL2 MAPK13 SYNE1 RABEP1 ITGB4 ACE2 KISS1
PDLIM5 HEXIM1 ELP5 CFL1 MTRFR BLTP1 CHEK2 SIRT6 LAS1L F5 H1-10 LRMDA PALB2 FRY PTPA KDM4B NOTCH2 HELZ TMSB4X SLC40A1 RPN2 HNRNPF PLA2G4A PBRM1 ALG13
TNNI1 LSM7 EGR1 CLEC2D NEO1 ZNF571 PRPF40A ATP5F1A SRSF11 PPP1R13L KIF21A TSHZ3 ZNF830 CEP290 SLF2 ST6GALNAC4 SMAP2 RYBP ZDHHC16 BRD1 SERPINA7 KIF21B CUL4B PWP1 ALS2
PFDN5 CHKB TBC1D9B TNFRSF8 PUM1 MX1 CHAMP1 SPAG9 RBM17 PHF23 TLK1 MAGOH NCKAP1L OBI1 NCAPD2 ENSA MOSPD3 PLEKHA7 TSC2 NBEAL2 IKBKB SLIRP TOP1 BATF3 IRF2BP1
NGF MDK APOL1 PTPN7 LEO1 DNAJC19 MYBBP1A PFKP MAP2K6 DCAF10 PILRB CTSE LSM14A NDRG1 CD1B ARHGEF11 FANCA ORMDL2 SNX16 S100A12 RAP1A SLC2A4 SLX1A TBC1D22B FLT3
CSPG4 CTSS METRNL BRD8 ST6GAL1 SUZ12 GXYLT1 XPO4 PGK2 HNRNPA2B1 PRKCI SLC11A1 RNF139 STX10 UBA52 RGS1 GLG1 CEP76 AHSP MAML1 IL7R DMAP1 FAM120A TMCO1 ZZEF1
EDC3 FETUB FGD2 ADARB1 TAPT1 SLC39A7 CACYBP HAUS4 FTSJ3 WIPI2 STAU2 COPA NLK NUP160 BIK ELANE TRMT61A KLF16 ANKHD1 TREML1 IGF2 CDH6 GAB3 RPS14 HMGCR
CXCR1 ATP2B1 ZNF362 SBNO1 CD109 CRTC2 FHL1 TM9SF4 NUCB1 ANLN BRF2 UBA6 H4C5 STK11IP ITSN1 EPS15 ECE1 DHX16 RSBN1L CCR5 MCC GTPBP4 TMC4 ARRDC1 SND1
FLVCR1 ACD SMG9 CCDC167 EFHD2 MASP1 SNRNP70 XPO5 ANAPC15 RAMAC TOM1 COX4I1 SEBOX FANCE TROAP ARIH1 ITGA2 NT5C3A PER1 CDCA5 KHDRBS1 SSB ZBTB21 AMBP ARHGEF12
MRPL18 HR ADAM17 CENPF GBE1 C2 LPIN1 RCAN3 SAP30BP DBN1 ITGAE RAPGEF2 CASKIN2 DNAJC21 CST5 UBXN1 RASGRP4 PAWR BRPF3 SIMC1 SSU72 NAMPT KSR1 DSN1 MLLT6
METTL2A TMEM208 GDAP1 BEND5 HACD3 APBA1 ZNF211 PIK3CD ING3 DNAJC5 FCN3 DBH NFKB1 H4C8 VNN1 UBE2E3 UBE2L3 RPL14 CDC42EP1 MYBL2 COPB2 MRPL38 MAP4K2 RPIA CRLF3
RPS6KA5 PTDSS2 ACTL7A TPMT NACA LAMB1 YBX1 TBCK CRTC1 KIDINS220 HNRNPH1 PPP4R3A CDHR5 CD300A APOA2 DGCR8 APOBEC3C SEC13 EIF2S3 BAG4 BTF3 CPTP RIPK3 CDC42 MACROH2A1
SPATA2 HNRNPH3 EIF4ENIF1 GRIK5 SUN2 SAP25 UBAP2L CTNNB1 AOC3 TFEB MEN1 C4B PTAFR CEACAM1 GPHRB SF3B2 SIGLEC9 PPBP MRPS17 SLBP RFX1 PRKAR1B TNPO3 TMEM258 AFF4
MBD3 TNN EIF2S2 DKC1 FCGR3A TCAIM BRD3 HTT CTLA4 TBC1D7 SLC15A3 SELL NUP35 SELENOK PDE7B TRAF2 PTPRM SPRR3 CSTF3 LILRA6 CFLAR CWC15 SCP2 TCP11L1 SNTB1
SPAG7 SOS1 TLE4 RNF41 BCKDHA SIGLEC15 RUNX1T1 MMP17 LPA TMEM87B POLR2A TTC14 MRPL37 AIP PSMF1 MLEC TM9SF1 CDC16 HSD17B12 TWF2 LYAR RAB21 CTSC SERINC1 GATAD2A
SOX6 TMEM184B RPS3 RAD18 UBE2T ZNF639 C2orf15 PICK1 STAP1 LANCL1 ITGA2B ACLY CNOT12 FASLG KDM6A MAP4 MIDEAS CENPT CENPV GUK1 SLC22A5 XPOT HJURP CPEB1 ABHD17A
KIF1C BCLAF1 PRKAA1 JAML ACBD5 NDUFB10 KCTD12 NCAPG RGS18 CD40LG LDHA GPD2 CD38 INO80B ANKS1A ATP5PO SYTL1 KIR2DL1 CXCL9 PLEKHF2 EXOSC9 ALDH1A1 SPAST TNFRSF10D MBNL1
SH3BGRL3 F11R TMC6 WNK2 SEPTIN9 PINX1 PHC3 MAP3K3 LCK TXNL1 GAK PARN CPB2 ESF1 TESPA1 IK C2CD2L LYVE1 CD27 ACR RNF19B PMS2P1 FGB SLC3A2 SNAPC5
HDAC1 RSL1D1 THEMIS STOML2 TPR UHRF1 DPF2 KIF13B RDH5 IL2RG TRIAP1 CRNKL1 GPR171 TUFM CYTH4 EBAG9 HPS5 NEK4 TAGLN LTN1 MIR1244-1 PPP2R2A CDC23 RO60 SLC16A3
BRSK2 REG3A ATP6V1C1 ATXN2 ABL2 ZNF451 NFKB2 FLII GTF2H2 IL17A VAV3 NAIP RNF24 RER1 DNM2 IRAK3 IL17F ZFR PAM16 ZNF254 ATP11B SLC7A6OS HDC CHL1 CEP63
ARHGAP4 PPFIA1 VAMP7 ZNF638 DHX30 EIF3L NCR3 TUBA1C XPA NDUFC2 ALKBH5 SPN ISL1 FAM13A MICALL2 GNGT1 LPP PRPF31 IL13 NIPAL3 DBF4 NCK1 SCAMP1 GMPS FADD
INS BLVRB H3C3 ARID1A PSMC4 VTCN1 PLCL2 DEFB125 HSF1 SFSWAP CDS2 GBP1 LAIR1 EIF4G3 IFNA21 IKZF2 NOP10 CSNK1D ATF4 LATS1 RCOR3 EEF2 EMC3 TAGLN2 ZNF34
OPRM1 CHD7 ESYT1 DSTN LRG1 S100A9 CD33 DCXR RTN4IP1 HLA-DRA VPS13B SFXN1 GIT1 IVNS1ABP RANBP10 DNAAF10 YWHAZ STAC TYMS UCP2 DENND1B ASAP1 CAB39L AKAP8 PPM1D
PELO CD58 IL21R PRORP ATG7 ALCAM BCL7C PLA2G2D PCDHB16 IGBP1 IMPDH2 KDM1A UBXN2B FGF2 FOXC1 MRPL42 FBXO4 CISD2 C7 AZU1 GORASP2 XRCC1 SKP1 SULT4A1 ZNF407
G3BP1 SNX20 PLTP ZMYND8 ZKSCAN1 NUP214 PFAS ERC1 GRAMD1A NIPA1 OSGIN1 BRD9 CCDC25 LAX1 MTA1 RPL31 SIRPB2 ERN1 CYB561D2 LTBP1 STIM1 STAG1 TRPM2 TOR2A CCRL2
EPB41L5 ASXL1 MEX3B CEP41 RPS28 ITGAM CPSF2 PANK1 RASGRP1 HELB SSBP3 HPX SRRM2 SF3A1 CD48 TRIM39-RPP21 BDNF RASA2 EMC4 TAP1 CERK TMUB1 MEMO1 PGPEP1 CD200R1L
RAPH1 FAT1 IQCE TFRC SUPT20H GMIP LY9 ACP1 PHKA1 TRIP11 LOX UBA1 HK3 PRKAR2A NCK2 FBXO38 NSUN2 SIVA1 S1PR4 OSBPL11 DNMT1 PUSL1 ARHGEF7 TMED10 BCL9
ARID3B CD163 NOSIP CNPY3 CSTF2 DLGAP5 THY1 GPLD1 TAS2R14 PHB2 UFD1 SMC6 LAMTOR3 BRPF1 FAM8A1 PSMD11 SNX1 NIPSNAP3A BAZ2A IQSEC1 ZMYM2 PSD4 MFAP4 HIVEP2 SRPX2
VTA1 EHMT2 AKIRIN2 LILRB2 SPAG5 HNRNPDL CSPP1 GANC TMEM192 BET1L ZFAND2B CCNE2 PDE11A HLA-DRB5 ARID1B LPIN2 PRKCQ CDA STK3 HACL1 GPATCH8 FCGR2B RANGRF EAF2 GATA3
CLPP REV3L H4C1 ABCB10 FZD5 TM9SF3 LSAMP WASF2 MARK3 FUT5 UGT1A6 CXCR4 CXXC5 ELK1 P2RY11 ACTB PSMA7 BCAM THBS1 IL2 CKS1B KPNA3 SDHAF3 ARF6 COX7A2
SERPINC1 PSMD12 MACF1 CDCA4 AKAP9 JADE1 ITSN2 POM121C CLN3 DCAF13 CCT6A LMBR1 EIF2B3 LRRFIP2 MSH2 NIPBL NEK9 NAA15 APRT ITGA6 CFAP95 RDH14 SIRPA ZW10 PCMT1
MCL1 TAOK3 MTMR14 VMP1 PTPRU SLC25A46 EI24 YY1 MCM10 CASP8 MS4A1 FLOT1 TXLNG EIF4G1 ANGPTL3 CCDC85B KIR3DL1 PLGRKT SAMD1 NIP7 TLE2 ERAP1 RUVBL1 SEPTIN2 TMIGD2
PLBD1 PAX2 C1R PLCG2 ADAM10 PSMB10 A2M USP10 CD180 IL12RB1 ANKS6 POU2AF1 H4C11 CD74 ACTL8 THOC5 RBL2 PTGES3 MED18 PGM1 STOM PHYH CIRBP DEFB118 LRRC25
SLC60A2 TIRAP AGTPBP1 RBMXL1 PRDX4 XPO1 FUBP1 MGRN1 ARHGEF26 GOLGA8A NIBAN2 CIZ1 LAT2 RAP2B C1QBP CLU TRDMT1 FUOM USP14 PABPN1 DDX18 SLC2A2 VPS45 MRPS15 GPBP1L1
DENR MSRB1 P2RX5 OAZ1 SCAF4 MAP1B LILRB5 COL2A1 UBE2D2 PCSK5 SIK3 CCDC6 CDK1 YLPM1 CNN2 PHACTR3 CD7 SERPINA4 TRPT1 TRAIP GP5 SENP5 ITPKB PHF12 MTDH
SF3A2 PYM1 PGM2 PLCG1 AKT2 VDAC2 ARG1 ABCA7 TSR3 HLA-B DAG1 MOB1A EIF2AK2 ANAPC5 LDHB MTMR2 VAPB CARMIL2 PRUNE1 ITGA1 TPP2 RAB31 PRRC2B NEDD4L CLLU1
HADHB ATP5PD FXYD5 TECR SKI RNF213 LAMP1 LAMA5 RPL26L1 CHST15 PIGT PRKAR2B EIF4E2 WIZ YBX3 BUD13 LEPR POLR2H ETV6 DESI2 UBE2V2 ERAP2 SHC2 MAPK3 ADGRE1
TAOK1 LIMS1 CAD RRM2 PRND MED1 PPP1R14B CPQ ARFGAP3 RPS7 RPRD2 BAZ1B PPAN MPHOSPH6 AMPD3 CHAF1A SH3GL1 MR1 ATP2C1 FXR2 KERA P4HB RTCA CCDC137 SYAP1
RAB23 OSBP CA11 HUS1 CHMP7 NDUFC1 GP6 LIN37 ADI1 SGTA GLB1 ZFPM2 NOP58 HLA-DRB1 EIF4A3 ABCB7 SUPT6H STIL MAGEC2 RHOH RBBP8 ZNF7 SASS6 SYNGR2 TRMO
IL6ST MYO9B PDLIM1 PZP CD164 RRP36 RNF8 UST MACROD1 ATP6V1A GZMH DDX42 C1orf174 SMC5 SERPINB1 CTSD H4C2 SLC4A2 SYS1 LRWD1 DPH5 PHF2 VNN3P MSN TYRP1
SCO2 NPM3 TLK2 SUCNR1 KIR2DL3 CACNA2D2 CANX MED4 LRCH4 EP400 IRF8 GOPC GSN ZYX AP3D1 ACBD3 NOS3 PGRMC1 BOD1L1 FZR1 VASP YIF1A DDX54 DNAJC17 CD82
ARHGAP32 GOLGA7 PHRF1 RET CBX2 HLA-DPB1 C3 NELFB RETREG3 CLPTM1 LILRA2 ATP13A3 PMP22 ITPRID2 GSTA2 IGFBP2 SLC39A6 BIN2 BANP ANKRD13A RUVBL2 UBFD1 FCGR2C PCDHA2 SKAP1
MPI TOMM22 PSRC1 PUM3 STPG1 C19orf47 SNAP23 ACHE ABCC3 TMEM109 PASK NFAM1 COG6 SNRNP27 ARHGAP45 CXCL8 SON M6PR WNK1 SMARCC1 FYN FRMPD4 GPSM3 DDOST HSPD1
HMCES NCAM1 PLA2G4C EMB GDE1 CCKAR MAP4K4 NELFCD FCRL1 RASSF1 CD1A NLRP1 TPI1 GIGYF1 PAIP2 CBX5 NAGK NAP1L1 RAD54L2 RING1 RAD50 RASA4 FUCA1 SPIB SEC23B
TAP2 HLA-A CSNK1E VANGL1 SEC61G LPAR5 SETD1B PLSCR1 PTPN2 LILRB4 ADGRG5 TMEM176B GK5 DDX41 MLST8 ZSCAN29 CLCN7 FNBP1 GFI1B SLC66A1 CAPG TTK NHP2 PHF11 GNB1
CCL4 ZBTB8A NDUFB6 LARP7 GCA CYP20A1 ANTXR2 ARG2 HEBP2 GINS2 NDUFA7 SLC10A2 BNIP3 FIS1 ADAMTS18 TSPAN7 TM4SF19 MED13L ZNF688 WDR13 GATA1 RNF214 APP CXCL13 OAS1
RBM15B FBXO8 NFU1 RREB1 CLN6 ARHGAP1 TRIM39 ASAH1 RBM34 CLEC12A TP73 CRACR2B CHGA FOXO3 LMNB1 WASHC2C NOD2 CPNE9 RTN1 NACC1 PTGDR2 MS4A4A TP53BP1 DGKA SEPTIN11
CYB561A3 INPP4A RCL1 PIEZO1 VEZF1 BCAP31 GPNMB H3C11 SPRR2A ARHGAP35 PLA2G7 KLKB1 TGM3 H4C4 CEP85L MARF1 BICD2 U2AF2 UNG SEMA4D ITPR3 POGLUT1 VDAC3 ACAP2 MARCKSL1
SLC35F2 LY6E ICE2 CRISPLD2 CST6 SEC24B HIVEP1 CYP11B2 GZMK UBA5 COL6A2 FXR1 EXOSC5 H4C9 TAMALIN NCOA2 MLC1 TMEM254 CYP2C8 NCSTN MARK2 PKP4 RIC8A POLR1G IL9
BLTP2 PTPN12 SYNE3 CDK11A EMSY TYROBP ASXL2 TST LIG1 TMEM245 CD83 GRK2 RYR3 SLX4 HCK XRCC5 POGZ AKAP17A SLC6A6 RAD9A MTNR1A HABP2 RAB37 RELB CEP350
F11 TMEM242 HMG20A CCDC88C USP32 CYP27A1 TOPORS BAX IRAG2 DCTN1 TLR9 NOP56 ZDHHC5 CCDC59 SRSF9 CSNK1G2 FLNB NFIA UFC1 ADA GTF2I CBLL1 GRAP PSENEN SUGP1
BRME1 DCTN2 CCL18 LAMP2 MYH9 MPHOSPH10 GPR18 CADM1 MAPKAPK5 SMN2 SIGLEC6 TOB1 YAF2 TRPV2 ILDR1 ITIH1 BCL7B SIRT3 ERF MTERF4 CYB561 NR1H2 USP24 MIER3 LPAR6
SDCCAG8 EOMES INTS10 C2CD5 VWF AMZ2 NEDD1 SAP30 ATP6V1G1 OXR1 DSG2 DCAF1 RPS3A NEIL3 CRTC3 FOXJ2 BLK DAPP1 RNH1 SEC24A HPGD RPS17 IFNL3 GLMN TRAPPC12
RC3H2 PPP3R1 NDRG2 MRTFB HNRNPH2 FAM234A TRMT2A ICOSLG NFIC CLECL1 CXCL11 COL11A1 ABO ISL2 KPNA4 BTN3A3 UBR5 SYNJ1 GAPVD1 ILF3 IGFALS DCAF6 BMI1 DEFB106A RBM10
LTC4S LRRC47 TASOR MVB12A RBM33 SMIM8 TERF2 PTGS1 CRLF2 RGS19 CXCL1 NSRP1 TARDBP SH3BP1 FOSB C5 IGFBP3 DCAF8 EDRF1 KLHDC3 PPA2 RBM6 TBC1D10B CREBBP NFE2L2
VMO1 CLIC4 RNPS1 OPRL1 DMXL2 MCM6 NLRC4 FNIP1 NUP153 EIF3F SNORA29 VPS13A SLMAP SSH2 TIMELESS DUT CEP131 ARMCX3 SAFB BCL11B F13B XRCC4 TENT2 PPP6R2 MBD1
CDR2 PYCARD TNFRSF11A TMEM9 C1orf198 PDE12 CLUH CASP9 HSPA14 SEC22B PAPOLA CCDC14 PYGB HBB CTSZ DLG1 USP34 TNFAIP3 PON3 CIRSR SP100 CTIF CEP68 PLD2 MGAT2
FCAR CD99 DNAAF5 USE1 STX7 GLRX3 CDC42EP4 CHD3 CDK5RAP1 NSUN5P2 ZRANB3 HRH4 CEBPZ SIT1 SRRT ANAPC11 RPS29 DNAJC3 DHX32 PRKD2 APOF IL13RA1 WDFY4 MECP2 FUCA2
HSP90AB1 PRKCSH SLC1A5 MYO1G CCR1 STAT1 KCNE3 CSE1L EEPD1 BCL2A1 HSPA4 CSF2 CHEK1 CCNO IMPDH1 PRG4 R3HDM1 ARHGEF2 SMG7 ENDOD1 SOAT1 SPTB CD200 RNF14 NEU1
ISCA2 CTSL PLEKHA1 DBI KLHL36 CTBP1 PPP1R9B GPS1 MCM2 UBASH3B CCNT1 B3GNT1 CWF19L2 IL1R2 SERPINB2 RUBCN SHANK3 ESM1 GYPE FRA10AC1 CCNG2 LZTS1 RAB32 CCNH CDK5RAP2
AGT S100A4 APAF1 RBM25 CARHSP1 MICALL1 EHBP1 ACTN4 BLTP3A CAMK2N2 PDCD10 BTRC HERC2 VPS26B QRICH1 GRAP2 ARFGAP1 FOXJ3 ALMS1 STK39 SLC44A2 RBL1 GTSE1 NOL8 RPL26
CD36 TNFRSF13C MRPS21 N4BP2 STK38 TMC8 COL6A3 CLK3 SIRPG NSMCE2 TTF1 LMNB2 LUM NEMF BAHD1 VPS50 ATP1A2 CAVIN2 MYPOP PLK4 ATP5MG OGA IL1RN EXOC1 UBR1
TNF RAPGEF1 CNIH1 TLR1 CASP6 ITGB2 TLE3 LTAP1 PRDM10 ADD3 NSFL1C GOLGA4 HMGXB4 PNKP ARL6IP4 PHC2 CTPS1 PRF1 DEPDC1B FRAS1 CAPZA1 MYO7A CAMK2D CSTF2T DSP
APOBEC3G ATP2A3 SPNS1 SERPINA9 NPHS1 EDC4 CLEC7A MRPL22 H4C16 ENTPD5 TCF4 PDLIM7 CLEC3B SAMD4B ITGAV COPZ1 ITGA4 CEP55 FOXO4 WDR77 ENO1 CHD2 NFATC2IP RAD23A GLRX
ARHGAP17 PAMR1 CEP192 DNAJC2 MDC1 SIGLEC1 PTPN6 GATB MYC GTF3C4 SNRK PI4KB ASAP2 COPS7B AXIN2 PNP TENT4B CPD CALM1 VCAM1 TOP2A ZNF598 GOLM1 TBC1D4 SRFBP1
LTB TMBIM1 MTCH2 GRIK1 RPL15 CX3CR1 ISG20 TREM1 GTF2F1 PARVB GFUS EXOSC10 PHF20 RNF169 TOP2B RAB14 CTTN CNTN2 PGLYRP2 HBM MKNK2 DGUOK HLA-DQB1 SMARCA2 SNRPA1
PPM1J KLRD1 IFNG BLNK APOC4 SMIM29 FOS IFNAR2 SEPTIN6 FAM162A RPL18A GMPR2 ADAMTSL4 SHTN1 FGA SEC63 SUV39H1 ARFGEF2 CETP VAMP2 SERPINA10 RELT RACK1 PTPN23 RADIL
LIPA BLM COG3 FUT3 MAP3K11 GSDMD ZFC3H1 ITCH LIMA1 PRSS21 TPPP PI4K2B PPIL2 COPS3 GAS2L1 NCBP1 ARL6IP5 TAL1 SRSF2 MYO18A F8A3 ENY2 NFKBID NDUFB9 SLC5A10
SPC24 TRAPPC2L APBB1IP RBM27 MYO18B NFATC4 MAP1S PCYT1A TNIK CARD9 EPCAM RFXANK USP6NL MED30 ZBTB5 ARHGAP12 SULT1A1 GZMA CNKSR2 DOK7 DCAF5 MREG DNAJC8 EPB41 UIMC1
UQCR10 HDLBP PRPF3 NFKBIL1 EMILIN1 MARCHF2 CAAP1 SCAMP3 RNF113A NUP210 ULK1 SLC12A6 SLC1A4 DRP2 PPFIA3 MRPL33 MAP4K5 PAPOLG CLNS1A NUCB2 CLDN12 ARFGEF1 PGAM1 HLA-DMB CD160
HIRA TBC1D25 REEP1 FNIP2 MTBP PLXNB1 MPC1 IL10RA EML3 POC5 KGD4 LIPG ATPAF1 PRR4 RCHY1 FOXK1 CDK12 PAICS UTP3 BARD1 PRPS2 LAGE3 FCRLB MMP12 PTK7
SPPL2B SFPQ MCM3AP POLE RALBP1 MSC MACO1 LPAR4 HIGD1A H3C2 DOCK2 PRAF2 SLC25A5 RPS21 NIPA2 PHF10 GOLGA8B SUPV3L1 PSMD14 DTNBP1 CWC27 CAPZB MLX SIPA1L3 BBS1
VNN2 POM121 MPRIP TAF6 SRSF6 IMPA1 LAMC1 BLVRA KIR3DL2 S100A8 HOPX CYP4F3 TLE5 GIT2 PCIF1 RELL2 PI4K2A STK17B DOK2 TFDP2 NR4A3 AFTPH HLA-E RPS8 METTL5
NAB2 CNOT2 DCP1B EPOR CD70 REPS1 TNFRSF17 C8B PPP1R8 DOCK7 DIAPH1 GBF1 BOK PHKA2 GNL3 SYPL1 ZNF318 NUF2 SBDS IL12RB2 KPNB1 VCPKMT TTC7A STK16 WDR7
ATP6V1G2 DOCK5 PSMG2 SUSD2 NELFE NRCAM DNM1 ARL8B DUSP22 MDM2 ARPP21 CLASRP SIGLEC10 MKKS SERPINF1 NKAP NOAZFP MAP3K1 GTF3C2 ARHGAP22 SLC2A6 IKZF3 RANBP1 PCTP USP13
ATP13A1 MAVS KDM5C CD3E CRIP2 MTIF3 RBM23 ZNRF1 GPHN USP36 HRH3 NDUFAF4 TFG FREM2 CXCR6 PFDN2 C4BPA DDB1 LMTK2 EEF1D H4C15 ESPL1 MRPL15 CHTF8 VCPIP1
SYNGR3 TAPBP IFT25 TSC1 AP1M1 PI4KA ULK3 HAUS1 CLTC ASGR2 ARAP1 ETV3 ZC3H8 SSR4 MPDU1 ADAMTS13 VAMP3 NRL MMADHC AATF PRCC TBC1D22A TGS1 DDX59 RB1
PFKFB3 RPS6KB1 MED11 COIL SCAF1 P2RY12 AKAP13 NECTIN1 EIF5 LTF SMAD6 BMF GLDC HPS4 GGA2 CTR9 HIKESHI NTRK1 IGF2BP2 SLC19A1 NUP93 EPRS1 CYTL1 TYR SMCR8
OIP5 TBX6 PTPN13 ARID3A KRT1 TMEM138 PRPF38A TNR BLOC1S3 CCDC88B ZNF75A GLE1 CFP FURIN THYN1 TSC22D3 TNIP3 RAN PHLDB2 THNSL2 HNRNPUL1 LSP1 HMGN2 MPZL1 KALRN
JPT2 KIF26B YRDC RPL37A G3BP2 SALL2 CDS1 NUDT5 MIS18BP1 BAP1 LRPPRC COASY PTPRJ ANO10 CEP164 GSDME TFE3 ZNF185 BCL2L2 H3C13 GPATCH2 GRB10 RUNX1 PSME2 AKR1C1
MMP9 FGG GFAP SLC39A3 F8A2 SRP72 SIRT2 BYSL FYB1 NR3C2 DNM1L RASAL3 L3MBTL3 ENO2 SMC1A NUSAP1 CD247 ARMC1 MYO1F RBM5 SULT1A3 SPINK8 EZH2 C9 PIK3R1
ATAD2 MYL6 GLO1 SORT1 NCAPD3 FARS2 COX16 ZNRF2 ANK1 AGTR2 RAVER1 ITPR1 SCARF1 APOM ZNF148 SEPTIN10 LPXN FIP1L1 CP SCIMP LGALS12 MED15 AOAH CDK17 MIER1
SNAPIN UBE2G1 SCN8A GAPT BMP2K DMTF1 RPL28 PLEC RAB3D SARAF PAK1 EPN1 CEP135 WAPL CXCR5 TRERF1 SNTB2 ORM2 AIF1 SEC22C MAP3K4 NPY1R SMR3B ADAR SUPT7L
PPP1R35 MTOR ANKIB1 CHAF1B PLXDC2 ELAVL1 SRCAP MRPL51 FBP1 ZC3H13 TCF12 THRAP3 NAT1 XPO6 ANKRD13D MYEF2 ICAM1 DNTTIP2 PDE4D CSF1R MINK1 KRT12 MFF PGD PSMC2
SCRIB IL36B RAB11B SCRN1 PDAP1 KDM2A JADE3 PLA2G6 VDAC1 SIGLEC8 IPO4 BPI HPSE SERPINF2 CLK1 ME2 CSF2RA TOPBP1 POLR1A MAFK XCL1 CPSF1 ADAM8 PTPRS NET1
NOB1 N4BP1 GNLY GNG5 WDR1 PHF14 WHR1 SSNA1 ATL1 PRG2 TFR2 ANKRD27 CACNA2D1 TNFRSF9 RNF4 FMC1 ANGPTL6 PSG9 MYCBP2 HGD TBXAS1 CCL22 RAB1B ZNF837 TBC1D10C

Set: blood
1: The fluid that circulates in the heart, arteries, capillaries, and veins of a vertebrate animal carrying nourishment and oxygen to and bringing away waste products from all parts of the body. 2: A comparable fluid of an invertebrate. (BRENDA Tissue and Enzyme Source Ontology, BTO_0000089)
